Toll Like Receptor TLR6:TLR2 Cascade
Homo sapiens, Harmonizome dataset Reactome Pathways 2014

Link: http://www.reactome.org/PathwayBrowser/#/R-HSA-168188
Set type: pathway

Genes (95):
- TIRAP (TIR domain containing adaptor protein)
- MAPKAPK3 (MAPK activated protein kinase 3)
- MAP2K4 (mitogen-activated protein kinase kinase 4)
- PPP2R5D (protein phosphatase 2 regulatory subunit B'delta)
- MAPK3 (mitogen-activated protein kinase 3)
- DUSP7 (dual specificity phosphatase 7)
- TLR1 (toll like receptor 1)
- UBA52 (ubiquitin A-52 residue ribosomal protein fusion product 1)
- MAPK8 (mitogen-activated protein kinase 8)
- CD36 (CD36 molecule (CD36 blood group))
- NFKB1 (nuclear factor kappa B subunit 1)
- JAK2 (Janus kinase 2)
- UBC (ubiquitin C)
- S100B (S100 calcium binding protein B)
- MAP2K6 (mitogen-activated protein kinase kinase 6)
- SIGIRR (single Ig and TIR domain containing)
- IL6R (interleukin 6 receptor)
- TYK2 (tyrosine kinase 2)
- PPP2R1A (protein phosphatase 2 scaffold subunit Aalpha)
- TLR4 (toll like receptor 4)
- RIPK2 (receptor interacting serine/threonine kinase 2)
- SAA1 (serum amyloid A1)
- PPP2R1B (protein phosphatase 2 scaffold subunit Abeta)
- AGER (advanced glycosylation end-product specific receptor)
- MYD88 (MYD88 innate immune signal transduction adaptor)
- ELK1 (ETS transcription factor ELK1)
- TAB2 (TGF-beta activated kinase 1 (MAP3K7) binding protein 2)
- PELI3 (pellino E3 ubiquitin protein ligase family member 3)
- ECSIT (ECSIT signaling integrator)
- NFKBIB (NFKB inhibitor beta)
- BTK (Bruton tyrosine kinase)
- APP (amyloid beta precursor protein)
- TRAF6 (TNF receptor associated factor 6)
- RPS27A (ribosomal protein S27a)
- MAP3K7 (mitogen-activated protein kinase kinase kinase 7)
- UBE2V1 (ubiquitin conjugating enzyme E2 V1)
- HMGB1 (high mobility group box 1)
- MAP2K1 (mitogen-activated protein kinase kinase 1)
- ATF2 (activating transcription factor 2)
- CD14 (CD14 molecule)
- MAP2K7 (mitogen-activated protein kinase kinase 7)
- DHX9 (DExH-box helicase 9)
- NFKBIA (NFKB inhibitor alpha)
- MAP3K1 (mitogen-activated protein kinase kinase kinase 1)
- IL6 (interleukin 6)
- IL6ST (interleukin 6 cytokine family signal transducer)
- TLR2 (toll like receptor 2)
- LY96 (lymphocyte antigen 96)
- IRAK2 (interleukin 1 receptor associated kinase 2)
- UBE2N (ubiquitin conjugating enzyme E2 N)
- FOS (Fos proto-oncogene, AP-1 transcription factor subunit)
- IKBKG (inhibitor of nuclear factor kappa B kinase regulatory subunit gamma)
- PELI1 (pellino E3 ubiquitin protein ligase 1)
- IRAK4 (interleukin 1 receptor associated kinase 4)
- DUSP3 (dual specificity phosphatase 3)
- MAPKAPK2 (MAPK activated protein kinase 2)
- JAK1 (Janus kinase 1)
- RPS6KA3 (ribosomal protein S6 kinase A3)
- TAB3 (TGF-beta activated kinase 1 (MAP3K7) binding protein 3)
- UBB (ubiquitin B)
- MAPK10 (mitogen-activated protein kinase 10)
- S100A12 (S100 calcium binding protein A12)
- IRAK3 (interleukin 1 receptor associated kinase 3)
- MAPK9 (mitogen-activated protein kinase 9)
- IKBKB (inhibitor of nuclear factor kappa B kinase subunit beta)
- IRAK1 (interleukin 1 receptor associated kinase 1)
- MAPK11 (mitogen-activated protein kinase 11)
- MEF2A (myocyte enhancer factor 2A)
- NOD2 (nucleotide binding oligomerization domain containing 2)
- ATF1 (activating transcription factor 1)
- PTPN11 (protein tyrosine phosphatase non-receptor type 11)
- NFKB2 (nuclear factor kappa B subunit 2)
- MAP2K2 (mitogen-activated protein kinase kinase 2)
- PELI2 (pellino E3 ubiquitin protein ligase family member 2)
- MAP2K3 (mitogen-activated protein kinase kinase 3)
- MAPK7 (mitogen-activated protein kinase 7)
- MAPK14 (mitogen-activated protein kinase 14)
- DUSP6 (dual specificity phosphatase 6)
- PPP2CA (protein phosphatase 2 catalytic subunit alpha)
- DUSP4 (dual specificity phosphatase 4)
- RPS6KA1 (ribosomal protein S6 kinase A1)
- SOCS1 (suppressor of cytokine signaling 1)
- MAPK1 (mitogen-activated protein kinase 1)
- TLR6 (toll like receptor 6)
- CREB1 (cAMP responsive element binding protein 1)
- CHUK (component of inhibitor of nuclear factor kappa B kinase complex)
- RPS6KA2 (ribosomal protein S6 kinase A2)
- RELA (RELA proto-oncogene, NF-kB subunit)
- NOD1 (nucleotide binding oligomerization domain containing 1)
- RPS6KA5 (ribosomal protein S6 kinase A5)
- TAB1 (TGF-beta activated kinase 1 (MAP3K7) binding protein 1)
- MEF2C (myocyte enhancer factor 2C)
- JUN (Jun proto-oncogene, AP-1 transcription factor subunit)
- PPP2CB (protein phosphatase 2 catalytic subunit beta)
- CDK1 (cyclin dependent kinase 1)
